positive regulation of mitotic sister chromatid biorientation
Nakaseomyces glabratus CBS 138, Gene Ontology annotations

Any process that activates or increases the frequency, rate or extent of mitotic sister chromatid biorientation, the mitotic cell cycle process in which sister chromatids establish stable, end-on attachments to the plus ends of microtubules emanating from opposite spindle poles, oriented such that separation can proceed.

Identifier: GO:0140429
Parent terms: is a response to mitotic cell cycle spindle assembly checkpoint signaling; is a repair of mitotic kinetochore microtubule attachment defect; is a positive regulation of attachment of mitotic spindle microtubules to kinetochore
Regulates: positively regulates mitotic sister chromatid biorientation
Aspect: biological process
Evidence codes: IEA electronic annotation

Genes annotated directly: acts upstream of or within, IEA (5):
CAGL0D04620g CAGL0E05720g CAGL0H07535g CAGL0I09064g CAGL0J11638g
